Organism: Homo sapiens
Source: Human Phenotype Ontology gene annotations

Genes with this phenotype in their diseases (1):
- KCNH1 (potassium voltage-gated channel subfamily H member 1): Temple-Baraitser syndrome (ORPHA:420561, occasional); Temple-Baraitser syndrome (OMIM:611816, 5/6)

Phenotype: Absent nail of hallux
Absent nail of big toe.
Identifier: HP:0012555
Synonyms: Absent big toe nail; Absent nail of big toe
Parent terms: is a Absent toenail
